Gene set: GOBP_RESPIRATORY_BURST_INVOLVED_IN_INFLAMMATORY_RESPONSE
Species: Homo sapiens
Database: MSigDB 2026.2.Hs, GO biological process
Description: respiratory burst involved in inflammatory response
Exact source: GO:0002536

Members (7):
- GRN (granulin precursor)
- INS (insulin)
- LBP (lipopolysaccharide binding protein)
- NCF1 (neutrophil cytosolic factor 1)
- RPS19 (ribosomal protein S19)
- S100A9 (S100 calcium binding protein A9)
- SLAMF8 (SLAM family member 8)
